GO term: isoleucine-tRNA ligase activity
Species: Schizosaccharomyces pombe
Database: Gene Ontology annotations
Description: Catalysis of the reaction: L-isoleucine + ATP + tRNA(Ile) = L-isoleucyl-tRNA(Ile) + AMP + diphosphate + 2 H+.
Identifier: GO:0004822
Synonyms: isoleucyl-tRNA synthetase activity
Parent terms: is a aminoacyl-tRNA ligase activity
Aspect: molecular function
Evidence codes: IBA biological aspect of ancestor; IEA electronic annotation

Genes annotated directly (2):
- irs1 (isoleucine--tRNA(Ile) ligase Irs1): enables, IEA; IBA
- ism1 (isoleucine--tRNA (Ile) ligase): enables, IEA; IBA
